# P5.p

Organism: Caenorhabditis elegans
Source: WormBase anatomy annotations

descendent cell of P5, posterior

Genes expressed here (6):
- egl-17 (uncharacterized protein): WBPaper00003045
- lag-1 (Suppressor of hairless protein homolog): WBPaper00060145
- lin-12 (lin-12/Notch intracellular domain): WBPaper00064269
- lin-39 (Homeobox protein lin-39): WBPaper00029329
- lst-5 (C2H2-type domain-containing protein): WBPaper00050572
- nlp-26 (Neuropeptide-Like Protein): WBPaper00059670

Further genes annotated to more specific terms (70):
- dep-1 (Receptor-type tyrosine-protein phosphatase dep-1)
- dpy-22 (Mediator of RNA polymerase II transcription subunit 12)
- daf-12 (Nuclear hormone receptor HR3;Nuclear hormone receptor family member daf-12)
- nhr-25 (Nuclear hormone receptor family member nhr-25)
- puf-8 (PUM-HD domain-containing protein)
- eor-1 (C2H2-type domain-containing protein;Zinc finger protein)
- ddb-1 (DNA damage-binding protein 1)
- lin-31 (Protein lin-31)
- alx-1 (Apoptosis-linked gene 2-interacting protein X 1)
- sop-3 (Mediator complex subunit 1;Mediator of RNA polymerase II transcription subunit 1.1)
- smp-1 (Sema domain-containing protein;Semaphorin-1A)
- pak-1 (Serine/threonine-protein kinase pak-1)
- ref-2 (Zinc finger transcription factor ref-2)
- sur-5 (Acetoacetyl-CoA synthetase)
- let-502 (Rho-associated protein kinase let-502)
- sel-2 (Putative neurobeachin homolog)
- lin-35 (Retinoblastoma-like protein homolog lin-35)
- lin-14 (Protein lin-14)
- egl-18 (Putative transcription factor egl-18)
- mir-61 (ncRNA)
- ect-2 (Protein ECT2)
- evl-20 (ADP-ribosylation factor-like protein 2)
- lip-1 (Dual specificity protein phosphatase lip-1)
- sel-1 (S5 DRBM domain-containing protein)
- cki-1 (Cyclin-dependent kinase inhibitor 1)
- let-7 (ncRNA)
- unc-62 (Homeobox protein unc-62)
- sem-5 (Sex muscle abnormal protein 5)
- wdr-5.1 (WD repeat-containing protein wdr-5.1)
- mir-48 (ncRNA)
- sel-8 (Protein lag-3)
- pry-1 (Axin-like protein pry-1)
- lin-11 (Protein lin-11)
- lin-25 (Protein lin-25)
- cki-2 (Cyclin-dependent kinase inhibitor domain-containing protein)
- let-60 (Ras protein let-60)
- eps-8 (SAM domain-containing protein;SH3 domain-containing protein)
- set-1 (Histone-lysine N-methyltransferase set-1;SET domain-containing protein)
- set-16 (PHD-type domain-containing protein)
- atg-4.1 (Cysteine protease atg-4.1)
- vav-1 (Protein vav;Protein vav-1)
- mir-84 (ncRNA)
- lag-2 (Protein lag-2)
- lin-4 (ncRNA)
- osm-11 (Notch ligand osm-11)
- smo-1 (Small ubiquitin-related modifier)
- trr-1 (Transcription-associated protein 1)
- lin-17 (Frizzled-4)
- lin-53 (putative histone-binding protein lin-53)
- sem-4 (Spalt-like protein sem-4)
- dre-1 (F-box domain-containing protein;F-box protein dre-1)
- vrk-1 (Serine/threonine-protein kinase VRK1)
- dab-1 (PID domain-containing protein)
- plx-1 (Sema domain-containing protein)
- cdf-1 (Cation diffusion facilitator family protein 1;Zinc transporter 1)
- sur-2 (Mediator of RNA polymerase II transcription subunit 23)
- eor-2 (EOR-2)
- lin-13 (Zinc finger protein lin-13)
- lin-36 (Protein lin-36)
- gon-14 (HAT C-terminal dimerization domain-containing protein)
- dpl-1 (Transcription factor dpl-1)
- pig-1 (Maternal embryonic leucine zipper kinase)
- let-23 (Receptor tyrosine-protein kinase let-23;receptor protein-tyrosine kinase)
- alg-1 (Protein argonaute-1)
- bar-1 (Beta-catenin/armadillo-related protein 1)
- ceh-20 (Homeobox protein ceh-20)
- let-765 (Protein strawberry notch homolog)
- apr-1 (Adenomatous polyposis coli protein;Adenomatous polyposis coli protein-related protein 1)
- let-418 (Protein let-418)
- set-2 (Histone-lysine N-methyltransferase set-2)

Identifier: WBbt:0006893
Parent terms: is a post-embryonic cell
Child terms with annotated genes: P5.p male (3); P5.p hermaphrodite (72)
